microRNA set: GO0016593 cdc73 paf1 complex
Species: Homo sapiens
Database: miEAA, miRWalk GO mature

microRNAs (18):
hsa-let-7b-5p, hsa-let-7c-5p, hsa-miR-100-5p, hsa-miR-101-3p, hsa-miR-1226-3p, hsa-miR-1296-5p, hsa-miR-1301-3p, hsa-miR-155-5p, hsa-miR-196b-5p, hsa-miR-19b-3p, hsa-miR-20a-5p, hsa-miR-221-3p, hsa-miR-23b-3p, hsa-miR-24-3p, hsa-miR-26a-5p, hsa-miR-26b-5p, hsa-miR-320a-3p, hsa-miR-615-3p
